Set: TG(18:2(9Z,12Z)/18:2(9Z,12Z)/20:1(11Z))[iso3]
Species: Homo sapiens
Database: Harmonizome dataset HMDB Metabolites of Enzymes
Link: http://www.hmdb.ca/metabolites/HMDB05473
Set type: metabolite
Association: protein-metabolite associations by manual literature curation
Measurement: association by literature curation

Genes (30):
APOC2 CEL CES1 CPT1A CPT1B CPT2 DGAT1 DGAT2 GPAT3 LIPA LIPC LIPE LIPF LIPG LPL MGLL MOGAT1 MOGAT2 MOGAT3 MTTP P4HB PLB1 PLIN4 PNLIP PNLIPRP1
PNLIPRP2 PNLIPRP3 PNPLA2 PNPLA3 PNPLA4
